respiratory chain complex II (succinate dehydrogenase)
Bos taurus, Gene Ontology annotations

A part of the respiratory chain, containing the four polypeptide subunits of succinate dehydrogenase, flavin-adenine dinucleotide and iron-sulfur. Catalyzes the oxidation of succinate by ubiquinone. Connects the TCA cycle with the respiratory chain.

Identifier: GO:0045273
Parent terms: is a membrane protein complex; is a respiratory chain complex; is a oxidoreductase complex
Aspect: cellular component
Evidence codes: IBA biological aspect of ancestor; IEA electronic annotation; ISS sequence or structural similarity

Genes annotated directly (5):
- A0A3Q1M728: part of, IBA; IEA
- SDHA (succinate dehydrogenase complex flavoprotein subunit A): part of, IBA; IEA; ISS
- SDHB (succinate dehydrogenase complex iron sulfur subunit B): part of, ISS
- SDHC (succinate dehydrogenase complex subunit C): part of, ISS; IBA; IEA
- SDHD (succinate dehydrogenase complex subunit D): part of, IEA; ISS; IBA
